Disease: neonatal encephalopathy with non-epileptic myoclonus
Species: Homo sapiens
Database: GenCC gene-disease validity submissions
Identifier: MONDO:0100456

Genes (1):
- KCNQ2 (potassium voltage-gated channel subfamily Q member 2): definitive (autosomal dominant, ClinGen) PMID:23692823 PMID:25092550
